GO term: pyrimidine nucleotide biosynthetic process
Species: Gallus gallus
Database: Gene Ontology annotations
Description: The chemical reactions and pathways resulting in the formation of a pyrimidine nucleotide, a compound consisting of nucleoside (a pyrimidine base linked to a deoxyribose or ribose sugar) esterified with a phosphate group at either the 3' or 5'-hydroxyl group of the sugar.
Identifier: GO:0006221
Synonyms: pyrimidine nucleotide anabolism; pyrimidine nucleotide biosynthesis; pyrimidine nucleotide formation; pyrimidine nucleotide synthesis
Parent terms: is a pyrimidine nucleotide metabolic process; is a nucleotide biosynthetic process; is a pyrimidine-containing compound biosynthetic process
Child terms with annotated genes: pyrimidine ribonucleotide biosynthetic process (20); pyrimidine deoxyribonucleotide biosynthetic process (11); pyrimidine nucleotide salvage (6)
Aspect: biological process
Evidence codes: IEA electronic annotation

Genes annotated directly: involved in, IEA (5):
- CMPK1 (cytidine/uridine monophosphate kinase 1)
- CTPS1 (CTP synthase 1)
- CTPS2 (CTP synthase 2)
- SLC4A7 (solute carrier family 4 member 7)
- UMPS (uridine monophosphate synthetase)

Further genes annotated to more specific terms (26):
- A0A8V0XCV0
- AK9 (adenylate kinase 9)
- CAD (carbamoyl-phosphate synthetase 2, aspartate transcarbamylase, and dihydroorotase)
- CDA (cytidine deaminase)
- CDADC1 (cytidine and dCMP deaminase domain containing 1)
- CMPK2 (cytidine/uridine monophosphate kinase 2)
- DHODH (dihydroorotate dehydrogenase (quinone))
- DTYMK (deoxythymidylate kinase)
- DUT (deoxyuridine triphosphatase)
- LOC776992 (uridine-cytidine kinase-like 1-like)
- NME1 (NME/NM23 nucleoside diphosphate kinase 1)
- NME2 (NME/NM23 nucleoside diphosphate kinase 2)
- NME3 (NME/NM23 nucleoside diphosphate kinase 3)
- NME5 (NME/NM23 family member 5)
- NME6 (NME/NM23 nucleoside diphosphate kinase 6)
- NME7 (NME/NM23 family member 7)
- NME8 (NME/NM23 family member 8)
- RRM1 (ribonucleotide reductase catalytic subunit M1)
- RRM2 (ribonucleotide reductase regulatory subunit M2)
- SHMT1 (serine hydroxymethyltransferase 1)
- TK1 (thymidine kinase 1)
- TYMS (thymidylate synthetase)
- UCK1 (uridine-cytidine kinase 1)
- UCK2 (uridine-cytidine kinase 2)
- UCKL1 (uridine-cytidine kinase 1 like 1)
- UPP1 (uridine phosphorylase 1)
